Phenotype: apical tooth abscess
Species: Mus musculus
Database: Mouse Genome Informatics, Mammalian Phenotype annotations of single-gene genotypes
Description: a tooth abscess that occurs at or around the tip of the root (apex) of a tooth; may result from pulp infection due to carious lesion or pulp necrosis resulting from injury
Identifier: MP:0030463
Synonyms: apical dental abscess; apical dentoalveolar abscess; periapical tooth abscess
Parent terms: is a tooth abscess

Genes whose perturbation gives this phenotype (2):
- Fam20c (FAM20C, golgi associated secretory pathway kinase): Fam20c<tm1Lex>/Fam20c<tm1Lex> PMID:22732358
- Notum (notum palmitoleoyl-protein carboxylesterase): Notum<Gt(OST172035)Lex>/Notum<Gt(OST172035)Lex> PMID:26926082
